Organism: Rattus norvegicus
Source: Reactome, Enrichment Map gene sets
Note: members projected from human orthologs

Genes (9):
Ank1 L1cam Spta1 Sptan1 Sptb Sptbn1 Sptbn2 Sptbn4 Sptbn5

Pathway: Interaction between L1 and Ankyrins
Identifier: 10185449
